GO term: DNA-templated transcription elongation
Species: Schizosaccharomyces pombe
Database: Gene Ontology annotations
Description: The extension of an RNA molecule after transcription initiation and promoter clearance at a DNA-dependent RNA polymerase promoter by the addition of ribonucleotides catalyzed by an RNA polymerase.
Identifier: GO:0006354
Synonyms: DNA-dependent transcription, elongation; DNA-templated transcription, elongation; transcription elongation, DNA-dependent; transcriptional elongation, DNA-dependent
Parent terms: is a RNA biosynthetic process; part of DNA-templated transcription
Child terms with annotated genes: maintenance of transcriptional fidelity during transcription elongation (1); transcription elongation by RNA polymerase I (14); transcription elongation by RNA polymerase II (47)
Aspect: biological process
Evidence codes: EXP inferred from experiment; IBA biological aspect of ancestor; IEA electronic annotation

Genes annotated directly (4):
- rpc2 (DNA-directed RNA polymerase III core subunit Rpc2): involved in, IBA
- rpb2 (DNA-directed RNA polymerase II subunit Rpb2): involved in, IBA
- rpb6 (DNA-directed RNA polymerase subunit Rpb6): involved in, EXP PMID:10648612
- spt5 (DSIF transcription elongation factor complex subunit Spt5): involved in, IEA

Further genes annotated to more specific terms (52):
abo1 brl1 brl2 cdc73 cdk9 eaf1 ebp1 elc1 ell1 fft3 hip1 hip3 hrp1 ker1 leo1 nap1 nuc1 paf1 pci2 pob3 pof4 prf1 rhp6 rpa12 rpa2
rpa43 rpa49 rpb1 rpb10 rpb11 rpb3 rpb4 rpb5 rpb7 rpb8 rpb9 rpc10 rpc19 rpc40 rsc7 rtt106 set2 shf1 slm9 SPOM_SPAC1B3.02C spt16 spt2 spt4 spt6 sus1
tfs1 tpr1
